Organism: Homo sapiens
Source: miEAA, miRTarBase mature

microRNAs (98):
hsa-let-7a-5p, hsa-miR-100-3p, hsa-miR-103a-2-5p, hsa-miR-124-3p, hsa-miR-1271-5p, hsa-miR-1277-5p, hsa-miR-128-3p, hsa-miR-1321, hsa-miR-149-3p, hsa-miR-181a-5p, hsa-miR-181b-5p, hsa-miR-181c-5p, hsa-miR-181d-5p, hsa-miR-182-5p, hsa-miR-183-5p, hsa-miR-193b-5p, hsa-miR-208a-5p, hsa-miR-208b-5p, hsa-miR-216a-3p, hsa-miR-27a-3p, hsa-miR-27b-3p, hsa-miR-3074-5p, hsa-miR-30a-3p, hsa-miR-30a-5p, hsa-miR-30b-5p,
hsa-miR-30c-5p, hsa-miR-30d-3p, hsa-miR-30d-5p, hsa-miR-30e-3p, hsa-miR-30e-5p, hsa-miR-3140-3p, hsa-miR-3148, hsa-miR-3157-5p, hsa-miR-3182, hsa-miR-3185, hsa-miR-335-3p, hsa-miR-3614-3p, hsa-miR-3667-3p, hsa-miR-3681-3p, hsa-miR-3686, hsa-miR-376a-5p, hsa-miR-382-5p, hsa-miR-3910, hsa-miR-3944-5p, hsa-miR-3977, hsa-miR-423-5p, hsa-miR-4270, hsa-miR-4297, hsa-miR-4441, hsa-miR-4504,
hsa-miR-4685-5p, hsa-miR-4709-3p, hsa-miR-4720-3p, hsa-miR-4728-5p, hsa-miR-4739, hsa-miR-4753-3p, hsa-miR-4756-5p, hsa-miR-4760-5p, hsa-miR-4768-5p, hsa-miR-495-5p, hsa-miR-498-5p, hsa-miR-506-3p, hsa-miR-5190, hsa-miR-548a-3p, hsa-miR-548an, hsa-miR-548ar-3p, hsa-miR-548at-5p, hsa-miR-548av-3p, hsa-miR-548az-3p, hsa-miR-548e-3p, hsa-miR-548f-3p, hsa-miR-548g-3p, hsa-miR-5581-5p, hsa-miR-5582-3p, hsa-miR-5692b,
hsa-miR-5692c, hsa-miR-581, hsa-miR-6083, hsa-miR-624-3p, hsa-miR-6499-3p, hsa-miR-6507-5p, hsa-miR-656-3p, hsa-miR-6732-5p, hsa-miR-6734-3p, hsa-miR-6754-5p, hsa-miR-6785-5p, hsa-miR-6809-3p, hsa-miR-6832-3p, hsa-miR-6833-3p, hsa-miR-6837-5p, hsa-miR-6868-3p, hsa-miR-6883-5p, hsa-miR-7113-5p, hsa-miR-7852-3p, hsa-miR-8061, hsa-miR-8070, hsa-miR-96-5p, hsa-miR-98-5p

microRNA set: ZFP36L1
